Disease: autosomal dominant nonsyndromic deafness 13
Species: Homo sapiens
Database: Rat Genome Database disease ontology annotations
Description: An autosomal dominant nonsyndromic deafness that is characterized by postlingual onset in the second decade of life with mid-frequency hearing loss and has material basis in mutation in the COL11A2 gene on chromosome 6p21.
Identifier: DOID:0110545
Synonyms: autosomal dominant deafness 13; AUTOSOMAL DOMINANT NONSYNDROMIC HEARING LOSS 13; DFNA13
Parent terms: is a autosomal dominant nonsyndromic deafness
Evidence codes: EXP inferred from experiment; IAGP association of genotype and phenotype; ISS sequence or structural similarity

Genes annotated directly (1):
- COL11A2 (collagen type XI alpha 2 chain): EXP from CTD; IAGP from ClinVar; IAGP from OMIM; 9 more
